Organism: Homo sapiens
Source: Enrichr library Orphanet Augmented 2021
Set type: genes associated with a disease
Resource: http://www.orphadata.org/

Genes (101):
A1BG ABCD4 ABCG8 ACOT12 ADAMTS10 ADAMTSL2 AFM AGXT2 AHSG ALB AMBP AMT ANXA6 APCS APOA1 APOA2 APOA5 APOC3 APOH ASGR1 ASGR2 ASPDH BHMT C3P1 C8A
C8B CCND2P1 CD7 CFHR2 CFHR5 CPB2 CPN1 CREB3L3 DBH F11 F13B F2 F7 F9 FBLN7 FGA FGB FIGNL2 FTCD GALT GAMT GC GLYCTK HAO1 HAO2
HGFAC HPX IFFO1 INHBC ITIH1 ITIH2 ITIH3 ITIH4 KDM8 KLKB1 KNG1 KRT17P8 LIMS2 LIPC MBL2 ORM1 ORM2 OXT PAH PGLYRP2 PIPOX PLA2G12B PROC PRODH2 SARDH
SERPINA11 SERPINA4 SERPINA7 SERPINC1 SERPINF2 SLC13A5 SLC17A1 SLC17A2 SLC17A3 SLC17A9 SLC22A7 SLC25A42 SLC25A47 SLC2A2 SLC43A1 SOAT2 SUSD3 TMIGD2 TMPRSS6 UGT2B10 UGT2B4 UROC1 VTN VWCE XPNPEP2
ZAP70

Gene list: Sarcosinemia ORPHA:3129
